decreased histone H3-K9 acetylation during vegetative growth
Schizosaccharomyces pombe, PomBase single-locus phenotype annotations

A cellular process phenotype observed in the vegetative growth phase of the life cycle in which acetylation of lysine at position 9 of histone H3 occurs to a lower extent than normal.

Identifier: FYPO:0001442
Synonyms: decreased histone H3 K9 acetylation during vegetative growth; decreased histone lysine H3 K9 acetylation during vegetative growth; reduced histone H3-K9 acetylation during vegetative growth
Parent terms: is a abnormal histone H3-K9 acetylation during vegetative growth
Child terms with annotated genes: decreased histone H3-K9 acetylation at subtelomeric heterochromatin during vegetative growth (1); decreased histone H3-K9 acetylation at protein coding gene during vegetative growth (3); decreased histone H3-K9 acetylation at promoter during vegetative growth (1)

Genes whose perturbation gives this phenotype (4):
- elp3 (elongator complex histone acetyltransferase subunit Elp3): elp3delta (deletion, Western blot assay) PMID:23874237
- set1 (histone H3-K4 methyltransferase Set1): set1delta (deletion, Western blot assay) PMID:12193658
- gcn5 (SAGA complex histone acetyltransferase catalytic subunit Gcn5): gcn5delta (deletion, Western blot assay) PMID:23874237; gcn5delta (deletion, Western blot assay) PMID:20299449
- dbl2 (DNA recombination protein Dbl2): dbl2delta (deletion, Western blot assay) PMID:33511417

Further genes annotated to more specific terms (3):
- alp13 (Clr6 histone deacetylase complex, chromodomain subunit Alp13/Eaf3)
- ell1 (RNA polymerase II transcription elongation factor Ell1)
- cay1 (cactin)
